Eukaryotic Translation Initiation
Homo sapiens, Harmonizome dataset Reactome Pathways 2014

Link: http://www.reactome.org/PathwayBrowser/#/R-HSA-72613
Set type: pathway

Genes (112):
- RPL4 (ribosomal protein L4)
- RPS9 (ribosomal protein S9)
- RPS27 (ribosomal protein S27)
- RPL14 (ribosomal protein L14)
- RPLP2 (ribosomal protein lateral stalk subunit P2)
- RPL38 (ribosomal protein L38)
- UBA52 (ubiquitin A-52 residue ribosomal protein fusion product 1)
- EIF1AX (eukaryotic translation initiation factor 1A X-linked)
- RPL13A (ribosomal protein L13a)
- EIF2B5 (eukaryotic translation initiation factor 2B subunit epsilon)
- EIF4A2 (eukaryotic translation initiation factor 4A2)
- EIF3E (eukaryotic translation initiation factor 3 subunit E)
- EIF3D (eukaryotic translation initiation factor 3 subunit D)
- RPS19 (ribosomal protein S19)
- EIF3F (eukaryotic translation initiation factor 3 subunit F)
- RPL26 (ribosomal protein L26)
- RPLP1 (ribosomal protein lateral stalk subunit P1)
- RPS3 (ribosomal protein S3)
- RPL7A (ribosomal protein L7a)
- RPL5 (ribosomal protein L5)
- RPL18 (ribosomal protein L18)
- EIF2B4 (eukaryotic translation initiation factor 2B subunit delta)
- EIF3I (eukaryotic translation initiation factor 3 subunit I)
- RPS4Y1 (ribosomal protein S4 Y-linked 1)
- EIF3G (eukaryotic translation initiation factor 3 subunit G)
- RPL7 (ribosomal protein L7)
- RPL24 (ribosomal protein L24)
- RPL41 (ribosomal protein L41)
- RPS29 (ribosomal protein S29)
- EIF3A (eukaryotic translation initiation factor 3 subunit A)
- RPL15 (ribosomal protein L15)
- RPS7 (ribosomal protein S7)
- EIF4B (eukaryotic translation initiation factor 4B)
- RPS17 (ribosomal protein S17)
- FAU (FAU ubiquitin like and ribosomal protein S30 fusion)
- RPL37A (ribosomal protein L37a)
- EIF3B (eukaryotic translation initiation factor 3 subunit B)
- RPL3L (ribosomal protein L3 like)
- EIF4A1 (eukaryotic translation initiation factor 4A1)
- EIF3J (eukaryotic translation initiation factor 3 subunit J)
- EIF3C (eukaryotic translation initiation factor 3 subunit C)
- RPL6 (ribosomal protein L6)
- RPL35 (ribosomal protein L35)
- RPL31 (ribosomal protein L31)
- RPL27A (ribosomal protein L27a)
- RPL27 (ribosomal protein L27)
- RPS4X (ribosomal protein S4 X-linked)
- RPL37 (ribosomal protein L37)
- RPL23 (ribosomal protein L23)
- RPL28 (ribosomal protein L28)
- RPL8 (ribosomal protein L8)
- EIF3K (eukaryotic translation initiation factor 3 subunit K)
- RPL29 (ribosomal protein L29)
- RPL11 (ribosomal protein L11)
- RPL32 (ribosomal protein L32)
- RPL26L1 (ribosomal protein L26 like 1)
- RPS20 (ribosomal protein S20)
- RPS18 (ribosomal protein S18)
- RPL36 (ribosomal protein L36)
- RPS10 (ribosomal protein S10)
- RPL34 (ribosomal protein L34)
- RPS26 (ribosomal protein S26)
- RPS24 (ribosomal protein S24)
- RPL13 (ribosomal protein L13)
- RPL9 (ribosomal protein L9)
- EIF4EBP1 (eukaryotic translation initiation factor 4E binding protein 1)
- EIF4E (eukaryotic translation initiation factor 4E)
- RPS6 (ribosomal protein S6)
- RPL10 (ribosomal protein L10)
- RPS12 (ribosomal protein S12)
- RPS25 (ribosomal protein S25)
- EIF4G1 (eukaryotic translation initiation factor 4 gamma 1)
- RPL10A (ribosomal protein L10a)
- EIF3H (eukaryotic translation initiation factor 3 subunit H)
- EIF2B1 (eukaryotic translation initiation factor 2B subunit alpha)
- RPS27A (ribosomal protein S27a)
- PABPC1 (poly(A) binding protein cytoplasmic 1)
- RPS16 (ribosomal protein S16)
- RPL18A (ribosomal protein L18a)
- EIF4H (eukaryotic translation initiation factor 4H)
- RPS14 (ribosomal protein S14)
- EIF2S2 (eukaryotic translation initiation factor 2 subunit beta)
- RPS8 (ribosomal protein S8)
- RPS11 (ribosomal protein S11)
- RPL35A (ribosomal protein L35a)
- EIF2S1 (eukaryotic translation initiation factor 2 subunit alpha)
- RPL39 (ribosomal protein L39)
- RPL36A (ribosomal protein L36a)
- RPSA (ribosomal protein SA)
- RPL3 (ribosomal protein L3)
- RPS21 (ribosomal protein S21)
- EIF2B2 (eukaryotic translation initiation factor 2B subunit beta)
- EIF5B (eukaryotic translation initiation factor 5B)
- RPL12 (ribosomal protein L12)
- RPS15A (ribosomal protein S15a)
- RPS2 (ribosomal protein S2)
- RPS13 (ribosomal protein S13)
- RPL30 (ribosomal protein L30)
- RPL21 (ribosomal protein L21)
- RPLP0 (ribosomal protein lateral stalk subunit P0)
- RPS15 (ribosomal protein S15)
- RPL19 (ribosomal protein L19)
- RPS23 (ribosomal protein S23)
- RPS5 (ribosomal protein S5)
- EIF2S3 (eukaryotic translation initiation factor 2 subunit gamma)
- EIF5 (eukaryotic translation initiation factor 5)
- RPL22 (ribosomal protein L22)
- RPS28 (ribosomal protein S28)
- EIF2B3 (eukaryotic translation initiation factor 2B subunit gamma)
- RPL17 (ribosomal protein L17)
- RPS3A (ribosomal protein S3A)
- RPL23A (ribosomal protein L23a)
